Organism: Homo sapiens
Source: miEAA, GO Annotations indirect mature

microRNAs (14):
- hsa-miR-1272
- hsa-miR-1322
- hsa-miR-193b-3p
- hsa-miR-205-3p
- hsa-miR-222-3p
- hsa-miR-3134
- hsa-miR-323a-5p
- hsa-miR-3682-3p
- hsa-miR-4502
- hsa-miR-4534
- hsa-miR-4687-3p
- hsa-miR-7974
- hsa-miR-8082
- hsa-miR-876-3p

microRNA set: glucose-6-phosphate transmembrane transporter activity (GO:0015152)
